Set: lateral vestibular nucleus
Species: Homo sapiens
Database: Harmonizome dataset TISSUES Text-mining Tissue Protein Expression Evidence Scores
Description: The one of the four vestibular nuclei on each side of the medulla oblongata that is situated on the inner side of the inferior cerebellar peduncle beneath the floor of the fourth ventricle and that sends fibers down the same side of the spinal cord through the vestibulospinal tract. (BRENDA Tissue and Enzyme Source Ontology, BTO_0004370)
Set type: tissue
Association: protein-tissue associations from automated text-mining of biomedical literature
Measurement: association by text-mining

Genes (61):
- NVL (nuclear VCP like)
- IGLL5 (immunoglobulin lambda like polypeptide 5)
- PRIMA1 (proline rich membrane anchor 1)
- GRIA4 (glutamate ionotropic receptor AMPA type subunit 4)
- SLC17A6 (solute carrier family 17 member 6)
- SLC17A7 (solute carrier family 17 member 7)
- CSPG5 (chondroitin sulfate proteoglycan 5)
- CSAD (cysteine sulfinic acid decarboxylase)
- PCDH7 (protocadherin 7)
- MLF1 (myeloid leukemia factor 1)
- CHAT (choline O-acetyltransferase)
- FOS (Fos proto-oncogene, AP-1 transcription factor subunit)
- GAD2 (glutamate decarboxylase 2)
- BCS1L (BCS1 ubiquinol-cytochrome c reductase complex chaperone)
- CALB1 (calbindin 1)
- CDH8 (cadherin 8)
- PCDH10 (protocadherin 10)
- LBX1 (ladybird homeobox 1)
- GRIA1 (glutamate ionotropic receptor AMPA type subunit 1)
- TKT (transketolase)
- ABAT (4-aminobutyrate aminotransferase)
- DTNA (dystrobrevin alpha)
- GRIN2A (glutamate ionotropic receptor NMDA type subunit 2A)
- PHOX2A (paired like homeobox 2A)
- TLX3 (T cell leukemia homeobox 3)
- HRH1 (histamine receptor H1)
- HOXB1 (homeobox B1)
- MLN (motilin)
- CLIP1 (CAP-Gly domain containing linker protein 1)
- SLC17A8 (solute carrier family 17 member 8)
- RORA (RAR related orphan receptor A)
- CAMKK2 (calcium/calmodulin dependent protein kinase kinase 2)
- CALB2 (calbindin 2)
- LMX1B (LIM homeobox transcription factor 1 beta)
- GRIN2C (glutamate ionotropic receptor NMDA type subunit 2C)
- FAT1 (FAT atypical cadherin 1)
- AIF1 (allograft inflammatory factor 1)
- NPTXR (neuronal pentraxin receptor)
- GRM1 (glutamate metabotropic receptor 1)
- SLC32A1 (solute carrier family 32 member 1)
- GPR162 (G protein-coupled receptor 162)
- TAC1 (tachykinin precursor 1)
- ADRA1A (adrenoceptor alpha 1A)
- GRIN2B (glutamate ionotropic receptor NMDA type subunit 2B)
- OGDH (oxoglutarate dehydrogenase)
- GJD2 (gap junction protein delta 2)
- MAP2 (microtubule associated protein 2)
- HEXA (hexosaminidase subunit alpha)
- ADRA1D (adrenoceptor alpha 1D)
- SLC17A5 (solute carrier family 17 member 5)
- NPS (neuropeptide S)
- ACHE (acetylcholinesterase (Yt blood group))
- BDNF (brain derived neurotrophic factor)
- CALCA (calcitonin related polypeptide alpha)
- PVALB (parvalbumin)
- NTS (neurotensin)
- HRH2 (histamine receptor H2)
- MARCHF7 (membrane associated ring-CH-type finger 7)
- NPPC (natriuretic peptide C)
- CBL (Cbl proto-oncogene)
- GAP43 (growth associated protein 43)
